Organism: Homo sapiens
Source: DisGeNET, all sources
Class: Anatomical Abnormality

Score below 0.1, mostly text-mined (12):
EGFR, FOLH1, GDNF, FOXA2, ONECUT1, NPHP1, SERPINA1, POU3F4, PPY, SST, TGFBR1, TNF

Disease: Diverticulum
UMLS: C0012817
